orexigenic neuropeptide QRFP receptor binding
Bos taurus, Gene Ontology annotations

Binding to an orexigenic neuropeptide QRFP receptor.

Identifier: GO:0031854
Parent terms: is a neuropeptide receptor binding
Aspect: molecular function
Evidence codes: IBA biological aspect of ancestor; IEA electronic annotation; ISS sequence or structural similarity

Genes annotated directly (1):
- QRFP (pyroglutamylated RFamide peptide): enables, IEA; IBA; ISS
